citrullinemia type I
Homo sapiens, GenCC gene-disease validity submissions

Identifier: MONDO:0008988

Genes (1):
- ASS1 (argininosuccinate synthase 1): definitive (autosomal recessive, ClinGen) PMID:2246255 PMID:6763345; strong (autosomal recessive, Labcorp Genetics (formerly Invitae)) PMID:215700 PMID:12815590; definitive (autosomal recessive, Myriad Women's Health); definitive (autosomal recessive, G2P); 2 more
